Organism: Homo sapiens
Source: ChEA3 tissue library, endocrine glands
Content: genes co-expressed with the factor in samples of this tissue

Co-expressed genes (300):
NKX2-1, PLPP3, CERS4, DUOX1, PDE8B, NT5C2, SFTA3, DUOXA1, KLHL14, MUC15, FZD1, TSHR, SNX1, LIPG, HHEX, CELSR2, HIRA, CCDC187, NALF2, NPNT, NTRK2, PLXNB1, HDAC1, TG, ABCA2,
RHPN1, ZSCAN18, SLC20A2, WDR86, PAK1, CNDP2, PDIA3, C16orf89, PAX8, SDC2, ST3GAL1, BMP7, RRBP1, ABAT, GOLGA8A, GOLGA8B, USP20, ESYT3, FOXE1, PRDM16, PLS3, IFT140, PKP4, DCAF8, RAPGEF3,
VEGFA, GOLGA8N, NYNRIN, ASAH1, ENPP5, STXBP6, PATZ1, KCNC3, HEG1, PLXNA2, PODXL, TMEM243, SLCO2A1, LRIG3, CARNS1, PLEKHH1, PBXIP1, ARHGEF17, ALKAL1, FBF1, ESAM, DRC11, PTPRM, MMP15, GLCCI1,
SNX5, ISM1, RFTN1, HOPX, TMEM50B, APLP2, ARVCF, BMF, ID4, RP11-1348G14.6, C2CD5, GNAS, TOM1L2, CTBP2, SORT1, ELMO3, ST6GAL2, MNMIP1, ERBB2, PDIK1L, ACOX2, APMAP, PRDM11, ANKS6, KRT18P13,
KCTD10, ST3GAL5, VEGFC, F11R, RORC, CPQ, BOC, SH3BGRL2, PPP1R21, VSIG2, CD24, RECQL5, PKMP3, UBTF, PRR15L, RGL3, CCNI, CLIC3, DUOXA2, NPHP4, MAOA, SLC25A29, LMO3, COL23A1, AKAP1,
RUSF1, POGZ, ECRG4, IYD, CAMSAP3, FBN3, AQP4, ATP4B, ARHGEF16, CIRBP, KIF22, JADE1, ENTREP1, PEBP4, EPHB6, AFF1, MTERF4, TNRC18, SCN4B, ZMAT1, NIPAL3, RNF146, CPVL, LGI3, SEMA4A,
STIM1, RP4-669P10.19, AKT2, DOCK3, TPT1, BCAM, TXNDC11, LTBP2, SLC22A17, MAP3K1, BNIP3P30, LPCAT2, MARCKSL1, ORMDL3, PAN2, MFSD6L, SLC25A42, SMAD6, FOXP4, B3GAT1, FSCN2, KCNK5, CPE, DUOX2, OCLN,
ATP13A4, TMEM125, AC000095.9, AQP1, TMT1A, ANXA9, PGAP3, TPMT, FRMD4B, RNF144B, TPD52, TRIB1, ARHGEF19, SLC4A5, SPRY1, DLG3, CLDN3, EVPL, IKZF2, LTBP4, EPCAM, HLA-DMB, PPFIBP2, JMJD7-PLA2G4B, MYO5C,
NEBL, SLC38A10, RPS6KA2, AHCYL2, MYH14, MYO15B, TMC4, FSCN1P1, ECHDC2, LRRC75B, SNX25, LY75, GRHL2, USP54, HSD17B4, PLVAP, ZNF300P1, GLT1D1, TSC2, GNA14, CYP2D6, KCNAB1, FYN, WDR6, CACNA1I,
UBTFL5, SCX, SLC41A1, CMA1, GS1-124K5.10, RGL2, ZNF740, UBXN10, MTARC1, REEP5, BNIP3P18, HHAT, TBC1D10C, AC255361.1, GOLGA8J, FAAH, CGNL1, FUCA1, RCBTB2, FMNL3, CTNND1, FAM53B, RALGAPA2, OLFML2A, ARHGAP6,
FHDC1, OR2A13P, SYTL3, KDM1B, GJD3, ACVR1, PTPN21, GRID1, CNKSR1, EFCC1, KLHDC7A, SPINT2, SLC1A1, AC078899.1, NDFIP1, SRRM2, SRSF5, LTBP3, CD81, KIAA1217, CAPSL, EPB41L4B, S100A13, LRP8, TOP2B,
ABO, GALNT12, MBIP, RXRG, ZMIZ1, RHOBTB2, ACP6, FAM184A, SBF1, GAL3ST3, CDC50B, KSR1, MAPK14, PLEKHG3, TDRP, EPM2AIP1, RIOX2, MBTPS1, NAV2, ITPR3, PRR29, ESRP2, RAB25, KIF12, C1orf115

Transcription factor: SALL1 (spalt like transcription factor 1)
